Organism: Homo sapiens
Source: TransmiR v3, ChIP-seq

Level 1: binding at a predicted promoter (2):
- hsa-mir-12136
- hsa-mir-8089

Transcription factor: ZNF433 (zinc finger protein 433)
